Organism: Homo sapiens
Source: DrugCentral

Targets (7):
- ACHE (acetylcholinesterase (Yt blood group)): pIC50 5.187; enzyme
- AR (androgen receptor): agonist; mechanism of action; nuclear hormone receptor
- CHRM2 (cholinergic receptor muscarinic 2): pKi 6.983; gpcr
- CYP2C19 (cytochrome P450 family 2 subfamily C member 19): pIC50 5.889; enzyme
- ESR1 (estrogen receptor 1): pKi 6.495; nuclear hormone receptor
- SLC6A2 (solute carrier family 6 member 2): pKi 5.682; transporter
- SLC6A4 (solute carrier family 6 member 4): pKi 7.367; transporter

Compound: ethylestrenol
